Relations of Homo sapiens RASEF in curated interaction databases, through Pathway Commons

RASEF interacts with BLTP3A (BioGRID) [PMID 33961781]; BLTP3B (BioGRID) [PMID 33961781]; CFTR (IntAct/BioGRID) [PMID 26618866, 29924966]; CHM (BioGRID) [PMID 33961781]; CHML (BioGRID) [PMID 33961781]; DYNC1H1 (BioGRID) [PMID 33961781]; DYNC1I2 (BioGRID) [PMID 28718761]; DYNC1LI1 (BioGRID) [PMID 33961781]; DYNC1LI2 (BioGRID) [PMID 33961781]; FAM9C (BioGRID) [PMID 33961781]; FBXO28 (BioGRID) [PMID 33961781]; FEM1B (BioGRID) [PMID 33961781]; GDI1 (IntAct/BioGRID) [PMID 28514442, 33961781]; HNRNPL (BioGRID) [PMID 28611215]; ITPR1 (BioGRID) [PMID 33961781]; ITPR2 (BioGRID) [PMID 33961781]; ITPR3 (BioGRID) [PMID 33961781]; MAPRE1 (BioGRID) [PMID 35271311]; PPFIBP2 (BioGRID) [PMID 33961781]; RAB11A (BioGRID) [PMID 34079125]; RAB3B (BioGRID) [PMID 34079125]; RABL2B (IntAct/BioGRID) [PMID 26186194, 28514442, 33961781]; SRC (BioGRID) [PMID 33961781].